Organism: Arabidopsis thaliana
Source: Gene Ontology annotations
Aspect: molecular function
Evidence codes: IDA direct assay; IEA electronic annotation

Genes annotated directly (1):
- TTL: enables, IDA PMID:20167108; IDA PMID:20511299; IEA

GO term: 2-oxo-4-hydroxy-4-carboxy-5-ureidoimidazoline decarboxylase activity
Catalysis of the reaction: 5-hydroxy-2-oxo-4-ureido-2,5-dihydro-1H imidazole-5-carboxylate + H+ = S-allantoin + CO2.
Identifier: GO:0051997
Synonyms: 4-(carbamoylamino)-5-hydroxy-2-oxo-2,5-dihydro-1H-imidazole-5-carboxylate decarboxylase activity; OHCU decarboxylase activity
Parent terms: is a carboxy-lyase activity
